Organism: Homo sapiens
Source: miEAA, NPInter precursor

microRNAs (4):
hsa-mir-107, hsa-mir-148b, hsa-mir-148a, hsa-mir-6838

microRNA set: KDELR2
